GO term: L-histidine catabolic process
Species: Gallus gallus
Database: Gene Ontology annotations
Description: The chemical reactions and pathways resulting in the breakdown of L-histidine.
Identifier: GO:0006548
Synonyms: histidine breakdown; histidine catabolism; histidine degradation
Parent terms: is a amino acid catabolic process; is a aromatic amino acid catabolic process; is a imidazole-containing compound catabolic process; is a proteinogenic amino acid catabolic process
Aspect: biological process
Evidence codes: IBA biological aspect of ancestor; IEA electronic annotation

Genes annotated directly (4):
- UROC1 (urocanate hydratase 1): involved in, IBA; IEA
- HAL (histidine ammonia-lyase): involved in, IEA; IBA
- HDC (histidine decarboxylase): involved in, IBA; IEA
- AMDHD1 (amidohydrolase domain containing 1): involved in, IEA; IBA
